Gene set: L428_HAEMATOPOIETIC_AND_LYMPHOID_TISSUE
Species: Homo sapiens
Database: Harmonizome dataset CCLE Cell Line Proteomics
Description: Hodgkin Lymphoma cell line (Cancer Cell Line Encyclopedia)
Link: https://depmap.org/portal/cell_line/L428_HAEMATOPOIETIC_AND_LYMPHOID_TISSUE
Set type: cell line
Association: gene-cell line associations by differential expression of genes across cell lines
Measurement: protein expression by mass spectrometry

Genes (354):
POLR2D, TACC2, ITFG1, SRXN1, RECK, MECOM, CCDC59, MAGT1, NEMF, ATP11B, TJP3, DOCK5, ZNF121, TMBIM1, CCDC93, POFUT4, WDR7, NACA4P, MTPAP, YBX3, MAD2L2, RTN3, MRPS26, EXT2, BCKDHB,
AKT1S1, ETFRF1, PIEZO1, STX16, MIEF1, POP4, CLCN7, PWP2, NUDT19, PLS1, RNF214, ANKMY2, MRPL28, TICAM2, QSOX2, ANKRD28, FAM20B, AGO4, BRD1, TUBGCP6, MXRA7, ZNF346, LPIN1, BCLAF1, CTSA,
PLA2G15, COG5, TCF25, SLC25A11, MACROD1, DGUOK, STON1, PAK4, RPP25, ARAP1, USP39, ACAD8, NF1, BACH1, CCPG1, CMPK1, ELMOD2, FKBP14, TMX2, ECI2, ALB, MXRA8, CUL5, TLN1, YIPF1,
VBP1, CERS2, MTHFD1, RNF2, REST, CCDC88C, AS3MT, CNTNAP1, PARD3B, TMEM214, MIA3, POLE2, TUBB2A, MRPL3, RANBP1, EP300, RAB22A, RPS6KA5, SDAD1, HM13, ZC3H7B, KLC3, SNRPB2, POLE, UPP1,
TAPBPL, RAB3GAP1, BPNT1, SHMT2, PRDM15, PKD2, GRHL2, METTL15, TACC1, TMEM164, RFX2, BTN3A2, FZD7, FASTKD5, CTSV, TRMT10A, HMGCR, PROSER2, TPM1, DTX3, RAB3C, LAMA1, FIP1L1, ECHDC3, GTF3C6,
COBL, SKIC3, ORC3, ZBTB43, ITPK1, RRM2B, VPS41, TSC22D1, TENM3, KDM3A, DIDO1, SELENOT, GNA11, RPS4X, RAB4A, GMDS, ARHGEF40, CDC42BPA, STIP1, GPBP1L1, ACOX1, CLCC1, HIBADH, TSR1, SIAE,
RHEBP1, PTK2, UTRN, MYL9, DTNA, CSTB, LAMTOR5, POLR2E, MED12, PDCD6, USP5, SPTLC1, POLR3A, HERC1, TBPL1, TMBIM6, IGF2BP3, CCDC50, RPS6KB1, DCXR, SNW1, VWA5A, ELP4, CISD1, DECR1,
MTCL2, MTX3, PORCN, HMGCL, TMEM245, EXT1, MTMR10, SLC25A40, ELF3, N4BP2L2, TXNDC12, SCLY, GTF3A, RPS27A, RBSN, CDK7, CUL4A, RAB14, CEP152, FOSL2, AP2A2, DDR1, WWTR1, NUMA1, PROM2,
NIP7, VILL, NECTIN2, MGST1, AP2M1, CUL1, GLUL, MOGS, PDE4DIP, SAMD1, WDR46, S100A10, CARHSP1, DCUN1D1, TST, VTI1B, CCSER2, MAGEA8, KARS1, ARSA, HDAC1, APMAP, ZDHHC20, RMP64, PIP5K1A,
PLCB3, TUBA4A, ESRRA, GPRC5A, SLC12A6, ANXA2, GAS6, TES, PSMD6, SLC44A2, ZNF281, RICTOR, UBE2G2, MFN1, DKK3, AXL, HJURP, CHD2, UQCC1, CAPG, ENGASE, ADGRG1, NUDT6, NKRF, PPIG,
NOL4L, CLIP1, NDUFS1, SCARB2, RAB17, GPAA1, HLA-B, MTMR14, TAGLN2, ZNF687, RALGAPB, ALG11, TBC1D23, C1orf226, ABR, MFN2, AARSD1, DIABLO, NUP35, ENAH, DYNLT1, IGSF8, RNF130, CXADR, ARPC1A,
DPP8, FKBP8, ESRP1, OXCT1, RPL22, YTHDF2, MOCS2, STAM, CISD3, CAMLG, SNRPA, HNRNPA1, HLA-A, CDC123, LYN, LSM10, IFT46, BCR, KLC1, RMND5A, KDF1, CENPC, SEC13, PXMP2, SYK,
YIPF3, ECE1, KANSL3, UTP23, PEX5, YWHAZ, SSR4, RPS3A, MRPS2, DNAL4, NRCAM, TMEM41A, TNS2, CNRIP1, CCNB1, RPP30, SEPTIN10, VCP, THAP12, QDPR, TCERG1, P3H4, BSDC1, MRPL37, INCENP,
KIF1A, SPTBN4, NOL9, PAPSS1, S100A13, RPS23, UNC119, MRPS34, PEAK1, PIK3CD, POLD1, AP3M1, EMC4, TLK1, PPP1R9A, CHAF1A, DIAPH1, AHNAK, MRPL21, JMJD1C, ARPC4, MTERF3, WBP4, TFB2M, MYH11,
DDX10, IGF2BP1, ABCB7, COX5B
